Organism: Gallus gallus
Source: Gene Ontology annotations
Aspect: molecular function
Evidence codes: IBA biological aspect of ancestor; IEA electronic annotation

Genes annotated directly (1):
- LOC107051359 (N-acetyl-D-glucosamine kinase-like): enables, IEA; IBA

GO term: N-acetylglucosamine kinase activity
Catalysis of the reaction: N-acetyl-D-glucosamine + ATP = N-acetyl-D-glucosamine 6-phosphate + ADP + H+.
Identifier: GO:0045127
Parent terms: is a carbohydrate kinase activity
